regulation of fatty acid biosynthetic process
Xenopus tropicalis, Gene Ontology annotations

Any process that modulates the frequency, rate or extent of the chemical reactions and pathways resulting in the formation of fatty acids, any of the aliphatic monocarboxylic acids that can be liberated by hydrolysis from naturally occurring fats and oils.

Identifier: GO:0042304
Synonyms: regulation of fatty acid anabolism; regulation of fatty acid biosynthesis; regulation of fatty acid formation; regulation of fatty acid synthesis
Parent terms: is a regulation of fatty acid metabolic process; is a regulation of lipid biosynthetic process
Regulates: regulates fatty acid biosynthetic process
Child terms with annotated genes: negative regulation of fatty acid biosynthetic process (4)
Aspect: biological process
Evidence codes: IEA electronic annotation

Genes annotated directly (1):
- gip (gastric inhibitory polypeptide): acts upstream of or within, IEA

Further genes annotated to more specific terms (4):
erlin1, erlin2, wdtc1, dcaf5
